Blood coagulation
Homo sapiens, PANTHER Pathway, Enrichment Map gene sets

Identifier: P00011

Genes (32):
- F2R (coagulation factor II thrombin receptor)
- PLG (plasminogen)
- PROC (protein C, inactivator of coagulation factors Va and VIIIa)
- THBD (thrombomodulin)
- F12 (coagulation factor XII)
- FGB (fibrinogen beta chain)
- F2RL3 (F2R like thrombin or trypsin receptor 3)
- PROZ (protein Z, vitamin K dependent plasma glycoprotein)
- VWF (von Willebrand factor)
- GP5 (glycoprotein V platelet)
- FGA (fibrinogen alpha chain)
- SERPINA10 (serpin family A member 10)
- F3 (coagulation factor III, tissue factor)
- KLKB1 (kallikrein B1)
- PROS1 (protein S)
- GP1BB (glycoprotein Ib platelet subunit beta)
- PROCR (protein C receptor)
- GP1BA (glycoprotein Ib platelet subunit alpha)
- F13B (coagulation factor XIII B chain)
- F2 (coagulation factor II, thrombin)
- PLAUR (plasminogen activator, urokinase receptor)
- GP9 (glycoprotein IX platelet)
- F10 (coagulation factor X)
- KNG1 (kininogen 1)
- ITGA2B (integrin subunit alpha 2b)
- FGG (fibrinogen gamma chain)
- PLAT (plasminogen activator, tissue type)
- PLAU (plasminogen activator, urokinase)
- F8 (coagulation factor VIII)
- F7 (coagulation factor VII)
- F9 (coagulation factor IX)
- TFPI (tissue factor pathway inhibitor)
